GO term: negative regulation of epithelial cell proliferation
Species: Gallus gallus
Database: Gene Ontology annotations
Description: Any process that stops, prevents or reduces the rate or extent of epithelial cell proliferation.
Identifier: GO:0050680
Synonyms: down regulation of epithelial cell proliferation; down-regulation of epithelial cell proliferation; downregulation of epithelial cell proliferation
Parent terms: is a negative regulation of cell population proliferation; is a regulation of epithelial cell proliferation
Regulates: negatively regulates epithelial cell proliferation
Child terms with annotated genes: negative regulation of endothelial cell proliferation (19); negative regulation of keratinocyte proliferation (6); negative regulation of sebum secreting cell proliferation (1); negative regulation of epithelial cell proliferation involved in lung morphogenesis (1)
Aspect: biological process
Evidence codes: IEA electronic annotation; ISA sequence alignment; ISS sequence or structural similarity

Genes annotated directly (1):
- TGFB2 (transforming growth factor beta 2): involved in, ISS; IEA; ISA PMID:10401723

Genes annotated directly: involved in, IEA (11):
- AQP11 (aquaporin 11)
- B2M (beta-2-microglobulin)
- CDC73 (cell division cycle 73)
- CDK6 (cyclin dependent kinase 6)
- DAB2IP (DAB2 interacting protein)
- DUSP10 (dual specificity phosphatase 10)
- GDF5 (growth differentiation factor 5)
- LOC121109863 (microtubule-actin cross-linking factor 1-like)
- RUNX3 (runt related transcription factor 3)
- SFRP1 (secreted frizzled related protein 1)
- SFRP2 (secreted frizzled related protein 2)

Further genes annotated to more specific terms (27):
- A0A8V0ZCF9
- ATOH8 (atonal bHLH transcription factor 8)
- CASK (calcium/calmodulin dependent serine protein kinase)
- CAV1 (caveolin 1)
- CAV2 (caveolin 2)
- DLL4 (delta like canonical Notch ligand 4)
- FGFR2 (fibroblast growth factor receptor 2)
- FLT1 (fms related receptor tyrosine kinase 1)
- GATA6 (GATA binding protein 6)
- GHRL (ghrelin/obestatin prepropeptide)
- KLF9 (Kruppel like factor 9)
- KRIT1 (KRIT1, ankyrin repeat containing)
- LECT1 (leukocyte cell derived chemotaxin 1)
- MED1 (mediator complex subunit 1)
- MEF2C (myocyte enhancer factor 2C)
- MMRN2 (multimerin 2)
- NFIB (nuclear factor I B)
- NGFR (nerve growth factor receptor)
- PDCD10 (programmed cell death 10)
- PTPRK (protein tyrosine phosphatase, receptor type K)
- RGCC (regulator of cell cycle)
- STAT1 (signal transducer and activator of transcription 1)
- SULF1 (sulfatase 1)
- THBS1 (thrombospondin 1)
- TNMD (tenomodulin)
- VASH1 (vasohibin 1)
- VDR (vitamin D (1,25- dihydroxyvitamin D3) receptor)
